GO term: P granule
Species: Mus musculus
Database: Gene Ontology annotations
Description: A small cytoplasmic, non-membranous RNA/protein complex aggregate in the primordial germ cells of many higher eukaryotes.
Identifier: GO:0043186
Parent terms: is a cytoplasmic ribonucleoprotein granule; part of germ plasm
Child terms with annotated genes: pi-body (9); piP-body (6)
Aspect: cellular component
Evidence codes: IBA biological aspect of ancestor; IDA direct assay; IEA electronic annotation; ISO sequence orthology; ISS sequence or structural similarity

Genes annotated directly (13):
- Mael (maelstrom spermatogenic transposon silencer): located in, IDA (part of testis) PMID:16787967; IDA (part of spermatocyte) PMID:18694567
- Ago2 (argonaute RISC catalytic subunit 2): located in, ISO
- Exd1 (exonuclease 3'-5' domain containing 1): located in, ISS
- Tdrd7 (tudor domain containing 7): is active in, IBA | located in, IDA (part of germ line cell) PMID:17141210
- Piwil1 (piwi-like RNA-mediated gene silencing 1): is active in, IBA | located in, ISS
- Tdrd6 (tudor domain containing 6): is active in, IBA | located in, IDA PMID:16093322; IDA (part of germ line cell) PMID:17141210
- Mov10l1 (Mov10 like RISC complex RNA helicase 1): is active in, IBA | located in, IDA PMID:20534472
- Piwil4 (piwi-like RNA-mediated gene silencing 4): is active in, IBA | located in, IDA PMID:18922463
- Henmt1 (HEN1 methyltransferase homolog 1 (Arabidopsis)): located in, ISS
- Carhsp1 (calcium regulated heat stable protein 1): located in, IDA PMID:21078874
- Tdrkh (tudor and KH domain containing protein): is active in, IBA | located in, IEA
- Piwil2 (piwi-like RNA-mediated gene silencing 2): is active in, IBA | located in, IDA PMID:18922463; IDA PMID:20439430
- Tdrd1 (tudor domain containing 1): is active in, IBA | located in, IDA PMID:17038506; IDA PMID:19465913; IDA PMID:20439430

Genes annotated directly: is active in, IBA (8):
- Ddx4 (DEAD box helicase 4)
- Helz2 (helicase with zinc finger 2, transcriptional coactivator)
- D1Pas1 (DNA segment, Chr 1, Pasteur Institute 1)
- Snrpg (small nuclear ribonucleoprotein polypeptide G)
- Mov10 (Mov10 RISC complex RNA helicase)
- Ddx3x (DEAD box helicase 3, X-linked)
- Helz (helicase with zinc finger domain)
- Ddx3y (DEAD box helicase 3, Y-linked)

Further genes annotated to more specific terms (5):
- Ankrd34c (ankyrin repeat domain 34C)
- Asz1 (ankyrin repeat, SAM and basic leucine zipper domain containing 1)
- Gtsf1 (gametocyte specific factor 1)
- Tdrd5 (tudor domain containing 5)
- Tdrd9 (tudor domain containing 9)
